# KG-1

Organism: Homo sapiens
Source: Harmonizome dataset Klijn et al., Nat. Biotechnol., 2015 Cell Line Gene Expression Profiles
Set type: cell line
Association: gene-cell line associations by differential expression of gene across cell lines
Measurement: gene expression by RNA-seq

A immortal human bone marrow-derived cell line cell that has the characteristics: Human acute myeloid leukemia. The variant subline (RCB1928 KG-1a) CD3-,CD13+,CD14-,CD15+,CD19-,CD33+ (Cell Line Ontology, CLO_0051560)

High expression (1489):
PDE7A, SLA2, PAG1, SLC10A5, ZNF44, IMPA1, PLCB2, ATP6V0A2, MIR939, MAPKAPK3, MCM4, HSH2D, RAD21-AS1, PABPC1, GSDMD, PKN1, SEMA4D, IKBKB, NFRKB, ZC3H3, KLRG1, SPIDR, DSCC1, ZNF70, CPSF1,
RASSF1, DENND3, PCMTD1, SIPA1, TONSL, IDH1-AS1, LOC100507258, PTDSS1, FAM117A, TMC8, SLC39A3, MCM5, PARP10, MIR3610, REEP4, EMID1, ITGAM, PTGDR2, LINC00539, TBC1D10C, LRRC70, CISH, RNF168, TMEM217, NSMAF,
RAD21, UBE2V2, GATA2, GRIK5, LYN, MAX, PTPN7, RECQL4, BAIAP2-DT, ABCA2, CD82, LYL1, TIGD5, WRNIP1, LOC100506321, STK10, RIN3, NLRC3, TAOK3, MIR564, LOC283588, DNAJC9, ZBTB44, CTSW, EIF4EBP1,
STAB1, LRRC24, ORAI1, LRRC14, LOC100506679, STAU2, INTS8, SH2D3C, TGS1, CHCHD7, LOC100506753, RNF166, BRPF1, HSF1, TTLL1, LOC439994, MAP4K2, HGSNAT, ZNF414, DGAT1, HS6ST1, RUNDC3B, INKA1, GNAI2, DOK1,
TEX30, HSD17B4, FGD5, ITGAL, AOX2P, RAB37, MATK, ITGAX, SMARCA2, PRKDC, MEX3B, CCDC71, CHMP6, PTENP1, PLPBP, ARHGEF6, HEBP2, WAS, ZNF696, FAM110A, VPS28, GLI4, EXOSC4, COPS5, TBC1D31,
ZBED4, DEAF1, GINS4, IFITM2, LOC728024, STAT5A, PUF60, MACROH2A1, UCN, GNA15, TNFSF13B, RPL30, ARMH1, PTEN, MYPOP, TGFBRAP1, SLC22A20P, FAM78A, MTDH, C1orf162, YTHDF3, INO80D, TOP2B, TGFBR3L, MYO1G,
DDHD2, QTGAL, ADCY4, IKZF2, LOC642361, SNORD54, MCM2, OSCAR, MPL, TBC1D22B, RRS1, SAXO2, ZFTRAF1, RNF220, CRPPA, TRABD, LINC00921, ATG10, TRAPPC9, SH3BP1, SIGIRR, EWSR1, RPS20, SMIM19, TSNARE1,
TERF1, TIPE1, HERC2P10, NRXN2, IQGAP2, SNX16, ICAM3, SH3BGRL, ZFAND2B, EVL, FNTA, EBAG9, FERMT3, LPCAT2, ODF2, CARD8, ZNF792, ZNF559, WHAMMP1, SYNGAP1, DNMT3B, FABP5, LTC4S, SHANK3, ABHD17B,
RAC2, MZT2B, CHRAC1, NAA80, LYPLA1, GAB3, SQLE, ZHX1, ATP6V1H, FNBP1, ATP13A2, GRK2, STK26, CSNK1G2, SLC66A2, COLQ, MED30, JARID2, ZNF34, FAM86B3P, SLC33A2, CXorf38, SETD3, C19orf38, KCNK6,
MYLK2, CYRIB, NSD3, ZNF517, REST, NCOA2, SIGLEC10, BGLAP, LOC100131655, FLJ32255, GOLGA7, SHARPIN, C8orf44-SGK3, LOC100507419, NFATC3, ITGB2, ARRB2, IL16, MARCHF2, C8orf44, ASH2L, RELT, ATG16L2, CSPP1, UBR5,
HCST, HYAL3, MAF1, ANXA2R, ZMIZ1, PTPRCAP, DHRS4L2, ZNF439, SEPTIN6, CORO7, RUNX1, TMEM68, PIM1, PPP6R1, ARMC5, SGK3, PACC1, PHLPP1, KPTN, ITGA2B, FKBP4, TAPT1-AS1, CORO7-PAM16, PIGY, LAT2,
RAB11B, RTF1, CARD8-AS1, SESN1, RNF130, AIG1, INAFM2, LRRCC1, RNF208, ADCK5, CHST12, MYO1F, NHLRC4, MEIS1, MUM1, ENY2, ZBED3, FRAT1, TMC6, FHL3, SSBP4, C9orf78, RNF139, C3orf62, TAPT1,
LOC283922, EGFL7, VAMP8, STT3B, ANGPT2, CDT1, ESYT2, MRTFA, GHRL, CNPY3, EIF1B-AS1, FAM228B, TMEM86B, APOL4, LOC100507656, INPP5B, AUNIP, DENND6B, LCT, TNK2-AS1, DUT, UBXN11, JAK3, OAZ1, LOC100506235,
CD99P1, NFE2, KCNAB2, LOC646778, CSK, STX17-AS1, LYSMD2, PRR5, GMFG, SRSF5, CCDC162P, FAAHP1, CORO1A, CLDND2, NCF2, UBA7, CATSPERQ, LRRC37B, RGS14, ZNF706, KAT6A, PARP11, CDK6, LOC401127, RAB27B,
RANBP9, ZNF7, POLD1, NRN1L, SERTAD2, ZFAT, FCHSD2, APOBR, ARRB1, DOCK11, STK11, TAF15, DEF6, MRPL16, DNLZ, ERLIN2, WASHC5, RPGR, RNF125, NLRC4, KIF21B, NDUFAF6, ARHGAP45, TAF2, SLC19A1,
CD37, ANKRD27, ZNF230, GPAA1, PHKA2-AS1, HHEX, ZNF718, ARHGAP9, ZNF443, LEPROTL1, CARMIL2, STIM1, ARID1B, ZNF250, NOD1, MLLT3, SEMA3F-AS1, BRF2, BRF1, MIR4722, SCARF1, FES, MIR4271, MZT2A, RGL4,
CDK9, SF1, NPIPB11, L3MBTL3, LOC644794, VCPIP1, ZNF707, TNFSF4, MYBPC3, VSIR, ZKSCAN4, PTPN6, MAPK14, LOC100289511, LINC01061, UBE2L6, MIR1291, ZFAT-AS1, RAD51, NANP, LOC100129484, SPIN4, ARHGAP4, CASS4, ELOC,
ATP6AP1L, RBM6, IL6R, MROH1, SNORA2C, RNF122, SNTB1, KAT8, PLAG1, JRK, VIRMA, MPIG6B, BOP1, LOC100652894, TFAP2E, NEK6, LOC730257, PABPC3, DAZAP1, MACROD1, UBXN2B, GP6, ALAS1, RGS9BP, LPAR5,
MAZ, LAPTM4B, MSN, SLC45A3, ZCCHC2, PHF20L1, FARSA, TNK2, MIR4442, SNHG6, SOCS1, RBM4B, FCER1G, DGKZ, MAN2B1, CTBP1, HTT, TSLIG3B, ANKRD13D, SNORD68, PISD, UQCRB, PLEKHA2, ADCY7, USP20,
BMP2K, UTP23, GIT2, SPTLC2, TRAF3IP3, LOC643072, CROCCP2, PRMT2IP, ZNF93, TMEM182, RCC2, TMEM91, MANBA, FGD3, ULK4, SLC25A32, PPP5C, OSGEP, LSM7, WIPF1, SNORA24, CDADC1, IGFLR1, SLC25A20, AMPD2,
DNAAF3, SF3A2, TBX21, GGH, PDCD7, TYW2, SRD5A3, CCDC12, STAR, ZNF22-AS1, LOC100128361, MYC, TGFB1, NKAPP1, AGAP2, ZFPM1, CELA2B, ARFGEF1, RHOG, LOC100506538, TBPL1, DPP7, MIR3615, SEC24B-AS1, HLA-DMA,
CNTRL, DENND1B, B3GNT2, SUN2, LINC00663, THAP11, TSSK6, SNORA72, GRINA, FADS2, ZNF354B, FIZ1, C1orf174, SCAMP2, ARRDC2, B3GALT6, ZFP36L2, NPIPB4, HDAC6, TNFRSF25, ZNF571-AS1, OAF, SATB1, TAB1, RAVER2,
OPRL1, RBM5, RILPL2, CAPN11, MFNG, TCEANC2, BAG4, LOC554206, SREBF2, RGS19, PEX2, TZMP1, RNPEPL1, TTC39B, CASP6, LOC642846, SELPLG, NYNRIN, ARHGEF1, AMPD3, TYMSOS, LOC100506014, ZNF623, ATG4B, KLLN,
LMBR1, UNC13D, NCOA4, RASGRP4, EBPL, MIR548AA1, CBX3P2, IFITM1, MIR548D1, ZNF16, CFAP418, NAGPA-AS1, TLE3, RPL8, ARFGAP2, MIR4687, LOC100130856, STAG3L3, MIR943, CEBPA, PTGS1, TRPS1, VPS13B, SYTL1, LDAH,
PLEKHO1, MT-TF, PCIF1, MIS18BP1, KANK3, ALDH5A1, PGS1, PHF7, EIF3H, RAB2A, EHMT1, MSL2, ZNF865, CENPC, POLB, LOC81691, CTBP1-AS, IMP3, CCDC7, SLC2A5, NEURL1B, LOC100507507, SNORA68, KIF9-AS1, CCNY,
ZNF184, MCM3, NMI, ARID5A, MMP25, STAT4, SLC7A5P1, ANKRD46, LINC00987, TRAPPC5, RARA, PHGDH, ETV6, RPS6KA5, FAM193A, AKR1A1, VHL, RPL28, CCDC61, ASMTL-AS1, ANP32B, MIR573, ZNF814, LSM1, SLC15A2,
PIKFYVE, LOC153684, DBP, MAP1S, AGGF1, SNORD104, C8orf33, MIR4695, MTM1, UPRT, JUND, STOM, RPL13, PPP1R9B, NBEAL2, EEF1D, PLCH1, CXXC5, NBN, MAP3K15, ARMC1, GPT2, TRPM2, PHKA2, ZNF799,
SEMA7A, RAP1B, FTCDNL1, NGLY1, SLC43A1, SLC12A6, NUP210, FBXL19, ZNF654, SNORD35A, ZNF610, DGLUCY, PNKD, ZNF671, SAXO4, ARHGEF3, CLEC4A, SNORD87, TTC39C, CCDC154, MPP1, LOC100288162, TSHZ1, ZHX1-C8orf76, THEM6,
SNRPA, RAB4B, ZNF404, ZNF559-ZNF177, ATXN2L, POLE, SNORA9, VN1R1, DIPK1B, NUTM2A-AS1, LOC100506379, ALS2, EXOC6, N4BP2L2-IT2, FBRSL1, NARF-IT1, PEPD, THAP1, SNORD25, SNAI3, COMMD7, OXR1, GFI1, ZBED3-AS1, ZSCAN2,
ZNF22, DNAH1, TNFSF12-TNFSF13, H2AX, TMEM259, TBC1D5, C16orf86, MTERF3, OTUD6B-AS1, ETFRF1, HMGN5, ERI2, GAMT, GPSM3, MYB, CCDC88B, ZNF672, CDCA7, NDUFB9, LCP1, HSD17B11, CCDC28A, GRK4, GMDS-DT, CPT1A,
GFUS, ZBTB48, KANSL3, PHACTR1, SCRIB, BCR, BRD1, FGFR1OP2, HESX1, MRPS28, CUTALP, DPY19L4, DHFR, TRIR, GABPB1, SLC25A45, SNRK, PLAGL1, SMG1P5, RMI2, OTUD6B, FMNL1, NUCB2, SOD2, RAD54B,
LRRC37A4P, DNAJC8, SPACDR, STAT5B, FKBP5, TCEA1, MKNK1-AS1, HNRNPD, LOC100507250, ACSF3, PABPN1, TRIM13, DUSP19, TNFRSF18, TERF2IP, NHERF1, ZNF658, ZNF221, BRD3, KDM8, ZNF426, LIG1, ARL6IP5, BLOC1S3, GALR2,
LRFN1, KTN1-AS1, MTF2, ARPC2, LOC285819, ZNF585B, TPM3, ZNF137P, AGTPBP1, ZNF524, EPM2A, ANGPTL6, CCM2, CTU1, R3HDM4, DECR1, CGGBP1, ATP8A1, SUGP1, FXN, OSGIN2, RB1CC1, CNPPD1, GPSM1, LOC100507557,
GPAT4, DRD4, ZFAND4, GRK6, TBKBP1, ZNF132, BLOC1S5, FBXW4P1, EIF3E, IRF2BP2, C6orf163, TFDP2, ZC3H4, TYMS, MYLK4, DCAF15, PI4KAP1, LAMTOR1, PPP2R3B, DUSP28, ATAD2, MAP3K8, LOC100506606, PLEKHG3, CHST11,
PSD4, SWSAP1, GNAQ, DERL1, LOC100130027, RAB11B-AS1, KCNK7, ZNF490, SUSD6, PSTPIP1, ATP2A3, WHAMMP3, GAS6-AS1, H3P6, FRY, ZNF784, FCHO1, LOC100293704, SPIN2B, LRTM3, RNF138, GCA, PXK, ZDHHC24, PATZ1,
KIF15, SPOCK2, ARHGAP17, TP53RK, POLR1H, DCAF13, MSH3, ZNF850, CFP, ACAP1, KIF22, ACTR2, CLCN7, UBE2I, H1-4, MT-TA, VDAC3, CYC1, NDE1, MYO15B, TTLL3, CYP1B1, PHYKPL, SNORD34, MSI2,
ZNF615, M1AP, PIGV, CCDC171, ZNF84, DDX28, TCAP, TM2D2, CKMT2-AS1, FAM53A, ZNF438, KCNRG, DCAF12, WDR41, EBLN2, ZNF846, CRLF3, ADA, LOC728752, FAM89B, PPAN, RNASEH2B, MIR3651, PPAN-P2RY11, NTAQ1,
UBE2W, EAF2, SFPQ, LTB, HIRIP3, FDFT1, LAPTM5, TIGD3, RNF144A, PRKACB, YBX1, CMA1, PEX14, VPS26B, PDE6B, ZNF700, IP6K1, STXBP2, KLHL26, SNORA84, ATP6V0C, CHFR, CPAP, MSS51, EXD3,
CLCN4, SEC31B, CBX2, MUTYH, TMEM70, ZNF136, LOC100506023, LOC100132356, ZNF362, CHAC1, GLUL, MED4, MIR17HG, GHRLOS, LOC100129104, HNRNPF, POLR1HASP, AKAP8L, UPF2, MIS18A, ZNF766, ABRACL, WARS1, MIR3934, ZNF85,
TPRA1, CD74, RPS6KA1, TAGLN2, NSUN6, SSBP3, KDM5B, LUC7L, NICN1, H2AC12, SMG1P1, NFKBID, VASP, P2RX5, SERHL, ZNRF1, PLEKHF2, LOC100507634, AFF1, INAFM1, LINC01140, BHLHE40, SNORA53, BCL2L2-PABPN1, NPIPA1,
ZMYM6, ZNF575, DUSP7, LOC390806, RIPK2, MED16, NFKBIE, BTBD18, CTDP1, GDPGP1, UBIAD1, ZNF419, TNFSF10, DNAJC28, FHOD1, HEXD, MUSTN1, NME9, SCAP, DYRK1A, SLC25A28, CCDC62, FHIT, ACKR2, NCKAP1L,
DENND4B, WDSUB1, PPM1F, PSMG1, CCDC146, ZNF772, LOC100653137, CDK2AP1, SGF29, GNG7, LOC100130691, PLK4, GPT, C3orf49, AKAP7, MIR7-1, RRAGB, LRRFIP2, TSNAXIP1, ZNF876P, LOC100506844, PDPR, TRAPPC6A, TGFBR1, ZNF747,
EDEM1, DGKE, LOC100507462, ZNF787, COX6C, ASMTL, RPN1, LOC390937, GNMT, CDH23, CCDC106, PSMB10, FP6628, PSAT1, SNUPN, APPL1, LBR, MTRNR2L8, MYO9B, PPP1R8, C15orf61, TRAM1, SAP25, FSIP1, ARHGAP30,
SAPCD1, ZBTB49, LRRC56, WWC3, DCK, ZNF101, LOC100505716, ZNF274, PYCR2, MIR4517, PKD1P1, PDE6G, SNHG15, TBP, DAGLB, MPST, NUDCD1, RASSF2, PCTP, MIR1229, TNFSF13, SCAMP1-AS1, ZNF141, AKAP17A, GALK1,
TTC17, CERS4, TMEM150C, NPRL2, PSPN, ZNF175, RAB8A, IRF5, TMEM170B, NAP1L4, GCSH, ACSBG2, SAMD1, TPT1-AS1, GATAD2A, PHC1, AK9, CTDSP1, ZNF578, DOT1L, STING1, ZNF296, FBXL6, UBTF, ALPK1,
SOS1-IT1, ZNF595, NAIP, RASSF5, CARD19, TTC7B, BRD4, STAG1, BLOC1S4, ZNF10, CMTM3, LOC100506804, PALM, PIK3CD, ABCC1, MIR937, RFX2, NBAS, ARSB, RUFY1, PPP1R12C, MT-TM, GRB2, CNST, LOC100129215,
ZCCHC3, PRRC2A, PTDSS2, ALDH4A1, CENPH, TNFRSF1A, FBXO43, TALDO1, HNRNPLL, INTS6L, WIPI2, ELL, LINC00999, CTSC, LOC729088, DIS3L, SPPL2B, ZNF844, PRKAB1, SIAH2, TLNRD1, MIR1226, IL32, MCM6, CCDC15,
TWF2, PCP2, HOOK3, LDB1, ZC3H12B, ZNF383, JAK2, LAGE3, ATP2B4, CHKA, SMYD3, SAMD13, SEPSECS-DT, FAM229A, LOC100507412, SP110, CDAN1, RHEBL1, KMT5A, ABCA7, ZNF546, LRRC8D, ZNF160, FANCD2OS, RNASET2,
SRBD1, ARAP1, SCOC-AS1, SNHG9, CHEK2, AKAP19, PCSK4, MT-TG, ZNF586, DEPTOR, EMC2, SSBP2, DHRS4L1, DFFB, IRAK4, GMPR, BAHCC1, KDM2B, SNORD4A, U2AF1, PWWP2B, H4C3, MAN1A1, MIR636, CD4,
YTHDC1, HNRNPK, TMEM240, RPS23, MTBP, PAN3, RPLP1, COX18, TBXAS1, ZNF823, LOC649330, KCTD5, HNRNPCL1, ZNF174, FLYWCH2, U2AF2, RPUSD3, MORC3, RREB1, BAHD1, CLN3, PLEKHO2, PTP4A3, SMARCE1, FAR2,
SLC37A1, XXYLT1, TTN-AS1, TNRC18, N4BP2L1, GEMIN2P2, LOC400927, MAP7, CCNI, SERINC4, AKAP13, GMIP, MTHFSD, AKNA, BACE2, LIMS1, LINC00852, ZNF251, ZNF554, ZNF808, PTK2B, SENP7, FLJ21408, NDRG1, ZNF177,
STKLD1, LOC100288842, PMS2P5, RECK, SLC12A7, COMMD3, RNPS1, EHMT2, AFMID, ZNF253, SENP6, PLCG2, KSR1, MED26, NRIP1, METAP1D, MKNK1, CD79A, PAPOLA, CD302, LOC648987, SURF6, TPST2, IRF1, DEPDC5,
TMEM160, ACSM3, CCDC125, ABRAXAS2, TAF6L, CC2D2B, SPEN-AS1, STON2, CRBN, ACSS1, FOXO4, FKBP8, ZNF773, MTA1, MARCHF8, UBTD2, HPS4, CFAP210, ZNF681, SNX32, MAP2K7, HOXA5, BTBD2, BRICD5, PIK3R1,
USP24, ZNF574, CEP85, ANKMY1, TPP1, SERPINB1, ZNF815P, MSH5-SAPCD1, VPS11, YARS1, MTSS1, TSEN15, GPR146, HMGCL, SIN3A, CAMK2G, MAP4K1, MED12, SIRT5, NPDC1, MSH5, LOC652276, ATF4, PNRC2, TRMT10B,
ST3GAL3, UBAP1L, TMCC1-DT, ITPR2, SHQ1, CRY2, SMIM3, AGER, SNORA17B, RPS10P7, ZNF169, LOC653160, INTS6-AS1, ROPN1L, ENG, FLJ44635, ZNF430, PPP3CA-DT, REX1BD, PRR5L, GRIN3B, B4GALT6, NFATC1, HNRNPM, SNRNP70,
DCAF7, SELENOH, SMPD5, PEBP1, SPSB3, ZNF708, MRPL57, ANP32A, PIP4K2A, WDTC1, GRAMD4, LOC344967, UBOX5-AS1, TLK1, P2RY11, PTBP1, IRF2BP1, TGIF2, SOAT2, VPS35L, STRADA, LINC01530, RPS19, ATXN3, ZBTB24,
BNIP1, PPP3R1, LOC441242, EML3, MASP2, CENPP, SNORD95, SEPTIN1, PUS10, SCAND1, TMEM42, ZNF100, DPF2, CEP19, OXLD1, ITPR1, TACC3, ZNF763, AZIN1, XKR8, NOP53, DPY19L2P3, RBFA, ZNF17, FRAT2,
ZNF573, FBXO4, ZNF598, NELFA, DCAKD, IGFALS, NCBP2AS2, FOXH1, SDHAF1, TMOD4, FAM91A1, USP30-AS1, ELF1, CD101, CHAF1A, CLIC2, APEX1, VMAC, LOC100287042, MFSD11, SDCBP, ZSCAN30, SLC25A29, ELAVL1, TLR9,
PTPN18, TRIM65, AKIP1, MRFAP1L1, SRSF6, SCARNA17, ZMYM3, WDR31, SRP72, NT5M, ZNF416, SLBP, SLC39A4, RRN3P3, ZFP90, EPC1, SMIM45, C8orf76, CCDC159, KLF16, ZNF571, QTMAN, SLC25A30, RRP7A, CFAP119,
PKD2, STAC3, CHADL, SOCS2, MT-TL1, SDR39U1, MFSD1, ZFP41, AMBRA1, PAN3-AS1, KAT7, MAP3K11, C19orf73, MT-TV

Low expression (137):
DCTN2 USP15 COPZ1 PSRC1 MFAP3 REEP5 PDIA4 TOB1 CAMSAP2 OTX1 IGF2R HARS1 PFKM SRA1 LOC100507283 RAB13 GFPT1 KIF3B PDZD11 PLD2 ARFIP1 ATG101 ANXA2 CPNE3 LOC100507346
SEC24A ITSN1 NBPF15 LLGL1 ZC2HC1A SMURF1 LMNA FAM131A KLHDC10 AFF4 ASB1 MYG1 ATP5F1B KLHL27 AFAP1 LMTK2 CLCN3 MYO6 KIF5A MYO1C FZD3 PBK APBB2 GTF2IRD1 C5orf24
MYL6 EVI5 EPN2 SENP1 ERGIC2 NUAK2 NDUFB2 ARHGEF12 LOC283335 AP1S1 SORT1 TBK1 PRRC1 PCGF2 CHPF ANXA5 LRP4-AS1 OTUD7B MKLN1 RHPN2 TRIM32 PSMC2 ASTN2 COPS6 CS
KIF1C CTNNAL1 RGMB YIPF5 ATP6V0E2-AS1 GPRIN1 RPL41 PHAX OSR2 BCAR3 PIP4K2C KCP CALU CAST SHTN1 SDC1 SEZ6L2 NOS1AP BUD31 LRRC73 DDR1 SLC4A7 B9D1 IFT172 SIPA1L1
ZBTB38 TMEM198 SRP19 SMPDL3A GOLT1B SMAD5 NABP2 PLEKHH3 PTCH1 PPP4R1L BMPR2 GARRE1 NOL3 KIF3A NT5C3B MOCS2 ARPC1A RBM27 C20orf144 LOC100507520 LOC100507460 STAG2 RAPH1 HARS2 LOC100506985
FAM114A1 ENAH NDFIP2 SLC35F6 SEM1 PKDREJ UACA RTL8C KCTD1 TNPO3 ANKHD1-EIF4EBP3 KREMEN1
